Pathway: Cap-dependent Translation Initiation
Species: Rattus norvegicus
Database: Reactome, Enrichment Map gene sets
Identifier: 10183913
Note: members projected from human orthologs

Genes (126):
- AABR07029195.1
- AABR07060610.1
- Eif1a (eukaryotic translation initiation factor 1A)
- Eif2b1 (eukaryotic translation initiation factor 2B subunit alpha)
- Eif2b2 (eukaryotic translation initiation factor 2B subunit beta)
- Eif2b3 (eukaryotic translation initiation factor 2B subunit gamma)
- Eif2b4 (eukaryotic translation initiation factor 2B subunit delta)
- Eif2b5 (eukaryotic translation initiation factor 2B subunit epsilon)
- Eif2s1 (eukaryotic translation initiation factor 2 subunit alpha)
- Eif2s2 (eukaryotic translation initiation factor 2 subunit beta)
- Eif2s3 (eukaryotic translation initiation factor 2 subunit gamma)
- Eif3a (eukaryotic translation initiation factor 3, subunit A)
- Eif3b (eukaryotic translation initiation factor 3, subunit B)
- Eif3c (eukaryotic translation initiation factor 3, subunit C)
- Eif3d (eukaryotic translation initiation factor 3, subunit D)
- Eif3e (eukaryotic translation initiation factor 3 subunit E)
- Eif3f (eukaryotic translation initiation factor 3, subunit F)
- Eif3g (eukaryotic translation initiation factor 3, subunit G)
- Eif3h (eukaryotic translation initiation factor 3, subunit H)
- Eif3i (eukaryotic translation initiation factor 3, subunit I)
- Eif3j (eukaryotic translation initiation factor 3, subunit J)
- Eif3k (eukaryotic translation initiation factor 3, subunit K)
- Eif3l (eukaryotic translation initiation factor 3, subunit L)
- Eif3m (eukaryotic translation initiation factor 3, subunit M)
- Eif4a1 (eukaryotic translation initiation factor 4A1)
- Eif4a2 (eukaryotic translation initiation factor 4A2)
- Eif4e (eukaryotic translation initiation factor 4E)
- Eif4ebp1 (eukaryotic translation initiation factor 4E binding protein 1)
- Eif4g1 (eukaryotic translation initiation factor 4 gamma 1)
- Eif4h (eukaryotic translation initiation factor 4H)
- Eif5 (eukaryotic translation initiation factor 5)
- Eif5b (eukaryotic translation initiation factor 5B)
- ENSRNOG00000068086
- Fau (FAU ubiquitin like and ribosomal protein S30 fusion)
- LOC100910714 (60S ribosomal protein L36a-like)
- LOC120093247 (60S ribosomal protein L29-like)
- LOC120097744 (60S ribosomal protein L37-like)
- LOC134480579 (large ribosomal subunit protein eL21-like)
- Pabpc1 (poly(A) binding protein, cytoplasmic 1)
- Rpl10 (ribosomal protein L10)
- Rpl10a (ribosomal protein L10A)
- Rpl10l (ribosomal protein L10 like)
- Rpl11 (ribosomal protein L11)
- Rpl12 (ribosomal protein L12)
- Rpl12-ps2 (ribosomal protein L12, pseudogene 2)
- Rpl12l2 (ribosomal protein L12 like 2)
- Rpl13 (ribosomal protein L13)
- Rpl13a (ribosomal protein L13A)
- Rpl14 (ribosomal protein L14)
- Rpl15 (ribosomal protein L15)
- Rpl17 (ribosomal protein L17)
- Rpl18 (ribosomal protein L18)
- Rpl18a (ribosomal protein L18A)
- Rpl19 (ribosomal protein L19)
- Rpl22 (ribosomal protein L22)
- Rpl22l1 (ribosomal protein L22 like 1)
- Rpl23 (ribosomal protein L23)
- Rpl23al1 (ribosomal protein L23A like 1)
- Rpl24 (ribosomal protein L24)
- Rpl26 (ribosomal protein L26)
- Rpl27 (ribosomal protein L27)
- Rpl27a (ribosomal protein L27A)
- Rpl27al3 (ribosomal protein L27A like 3)
- Rpl28 (ribosomal protein L28)
- Rpl29 (ribosomal protein L29)
- Rpl3 (ribosomal protein L3)
- Rpl30 (ribosomal protein L30)
- Rpl31 (ribosomal protein L31)
- Rpl32 (ribosomal protein L32)
- Rpl34 (ribosomal protein L34)
- Rpl35 (ribosomal protein L35)
- Rpl35al8 (ribosomal protein L35A like 8)
- Rpl36a (ribosomal protein L36A)
- Rpl36al1 (ribosomal protein L36A like 1)
- Rpl36l3 (ribosomal protein L36 like 3)
- Rpl37 (ribosomal protein L37)
- Rpl38 (ribosomal protein L38)
- Rpl39 (ribosomal protein L39)
- Rpl39l1 (ribosomal protein L39 like 1)
- Rpl3l (ribosomal protein L3-like)
- Rpl4 (ribosomal protein L4)
- Rpl5 (ribosomal protein L5)
- Rpl6 (ribosomal protein L6)
- Rpl7 (ribosomal protein L7)
- Rpl7a (ribosomal protein L7A)
- Rpl8 (ribosomal protein L8)
- Rpl9 (ribosomal protein L9)
- Rpl9l2 (ribosomal protein L9 like 2)
- Rplp0 (ribosomal protein lateral stalk subunit P0)
- Rplp1 (ribosomal protein lateral stalk subunit P1)
- Rplp2 (ribosomal protein lateral stalk subunit P2)
- Rps10 (ribosomal protein S10)
- Rps11 (ribosomal protein S11)
- Rps12l8 (ribosomal protein S12 like 8)
- Rps13 (ribosomal protein S13)
- Rps14 (ribosomal protein S14)
- Rps15 (ribosomal protein S15)
- Rps15a (ribosomal protein S15a)
- Rps16 (ribosomal protein S16)
- Rps17 (ribosomal protein S17)
- Rps18 (ribosomal protein S18)
- Rps19 (ribosomal protein S19)
- Rps2 (ribosomal protein S2)
- Rps20 (ribosomal protein S20)
- Rps21 (ribosomal protein S21)
- Rps23 (ribosomal protein S23)
- Rps24 (ribosomal protein S24)
- Rps25 (ribosomal protein s25)
- Rps26 (ribosomal protein S26)
- Rps26-ps13 (ribosomal protein S26, pseudogene 13)
- Rps27 (ribosomal protein S27)
- Rps27a (ribosomal protein S27a)
- Rps27l (ribosomal protein S27-like)
- Rps28 (ribosomal protein S28)
- Rps29 (ribosomal protein S29)
- Rps3 (ribosomal protein S3)
- Rps3a (ribosomal protein S3a)
- Rps4x (ribosomal protein S4, X-linked)
- Rps4x-ps13 (ribosomal protein S4, X-linked, pseudogene 13)
- Rps5 (ribosomal protein S5)
- Rps6 (ribosomal protein S6)
- Rps7 (ribosomal protein S7)
- Rps8 (ribosomal protein S8)
- Rps9 (ribosomal protein S9)
- Rpsa (ribosomal protein SA)
- Ubbl1 (ubiquitin B like 1)
